Organism: Homo sapiens
Source: Harmonizome dataset GO Cellular Component Annotations 2015
Set type: cellular component

Genes (119):
STAG1, MBD6, SLX4, TELO2, TERF1, SPO11, STN1, CENPL, DNMT3A, RIF1, CENPF, MIS18A, STAG3, HELLS, CENPP, RAD17, CDCA8, CTC1, KMT5C, NSMCE3, RAD21, SGO2, DCLRE1B, STAG2, EID3,
MBD5, CDCA5, RNF8, NDC80, ATM, H2AX, DHX36, PPP2CB, ACD, AURKC, SUV39H1, SETX, SMC3, MKI67, DAXX, PTGES3, SCMH1, MIS18BP1, PIF1, KIF2C, AURKA, RAD50, TERB1, PPP2R1A, SS18L1,
CENPA, BIRC5, ZSCAN4, SUN2, PINX1, PDS5A, CBX1, SGO1, TINF2, SALL1, AURKB, PURA, TERF2IP, ESCO2, XRCC5, CENPB, PPP2CA, NUF2, SUV39H2, ERCC4, NGDN, ERCC1, PDS5B, TEP1, TEN1,
CEBPB, HJURP, RCC2, SMC6, CENPW, WDHD1, CDK2, WAPL, NSMCE4A, TERF2, PPP2R5A, SMC1B, RPA2, CENPE, TNKS, TERT, TNKS2, BLM, TP53BP1, INCENP, MRE11, CBX3, DMC1, CHEK2, NSMCE1,
OIP5, SMG6, NOAZFP, CENPC, CENPQ, RAD51D, KMT5B, SMC1A, CTCF, CBX5, SMC5, NSMCE2, CENPT, CHEK1, KASH5, PPP2R5C, POT1, NBN, DSCC1

Gene list: chromosomal region
Any subdivision of a chromosome along its length. (Gene Ontology, GO_0098687)
Link: http://amigo.geneontology.org/amigo/term/GO:0098687
